Pathway: sphingomyelin metabolism
Species: Mus musculus
Database: MouseCyc, ConsensusPathDB

Genes (9):
- Smpd4 (sphingomyelin phosphodiesterase 4)
- Smpd1 (sphingomyelin phosphodiesterase 1, acid lysosomal)
- Enpp7 (ectonucleotide pyrophosphatase/phosphodiesterase 7)
- Smpd3 (sphingomyelin phosphodiesterase 3, neutral)
- Sgms2 (sphingomyelin synthase 2)
- Sgms1 (sphingomyelin synthase 1)
- Smpd2 (sphingomyelin phosphodiesterase 2, neutral)
- ENSMUSG00000116143
- Enpp4 (ectonucleotide pyrophosphatase/phosphodiesterase 4)
